Organism: Homo sapiens
Source: DisGeNET, curated associations
Class: Disease or Syndrome

Associated genes (6):
- PRTN3 (proteinase 3): score 0.60; CTD, ORPHANET; 2 papers
- HLA-DPB1 (major histocompatibility complex, class II, DP beta 1): score 0.48; ORPHANET; 1 papers
- HLA-DPA1 (major histocompatibility complex, class II, DP alpha 1): score 0.40; ORPHANET; 1 papers
- CTLA4 (cytotoxic T-lymphocyte associated protein 4): score 0.36; ORPHANET; 1 papers
- PTPN22 (protein tyrosine phosphatase non-receptor type 22): score 0.33; ORPHANET; 2 papers
- FCGR3B (Fc gamma receptor IIIb): score 0.32; CTD; 1 papers

Disease: Granulomatosis with polyangiitis
UMLS: C3495801
